Organism: Homo sapiens
Source: miEAA, NPInter precursor

microRNAs (3):
hsa-mir-181d hsa-mir-448 hsa-mir-181c

microRNA set: NONHSAG051804
